# TRIM28 21343339 ChIP-Seq HEK293 Human

Organism: Homo sapiens
Source: Enrichr library ChEA 2022
Set type: target genes near binding peaks of a transcription factor in ChIP experiments
Resource: https://maayanlab.cloud/chea3/

Genes (75):
- ARHGAP23 (Rho GTPase activating protein 23)
- IGFBP7 (insulin like growth factor binding protein 7)
- PLOD2 (procollagen-lysine,2-oxoglutarate 5-dioxygenase 2)
- RTN1 (reticulon 1)
- BST2 (bone marrow stromal cell antigen 2)
- OLFM1 (olfactomedin 1)
- UBE2L6 (ubiquitin conjugating enzyme E2 L6)
- COL4A1 (collagen type IV alpha 1 chain)
- PRSS23 (serine protease 23)
- CA12 (carbonic anhydrase 12)
- HOXC6 (homeobox C6)
- IGFBP3 (insulin like growth factor binding protein 3)
- ZSWIM5 (zinc finger SWIM-type containing 5)
- IRX3 (iroquois homeobox 3)
- SLN (sarcolipin)
- NRXN2 (neurexin 2)
- SMARCD3 (SWI/SNF related BAF chromatin remodeling complex subunit D3)
- KRT19 (keratin 19)
- ORM2 (orosomucoid 2)
- NNMT (nicotinamide N-methyltransferase)
- EPAS1 (endothelial PAS domain protein 1)
- ITGAV (integrin subunit alpha V)
- LDHD (lactate dehydrogenase D)
- PCDH7 (protocadherin 7)
- SOX21 (SRY-box transcription factor 21)
- E2F2 (E2F transcription factor 2)
- COL5A1 (collagen type V alpha 1 chain)
- GDF6 (growth differentiation factor 6)
- COBLL1 (cordon-bleu WH2 repeat protein like 1)
- FABP7 (fatty acid binding protein 7)
- CDKN1A (cyclin dependent kinase inhibitor 1A)
- TRIM28 (tripartite motif containing 28)
- HAPLN1 (hyaluronan and proteoglycan link protein 1)
- ANXA1 (annexin A1)
- ITGA11 (integrin subunit alpha 11)
- SLC35F1 (solute carrier family 35 member F1)
- ACTL8 (actin like 8)
- TMEFF2 (transmembrane protein with EGF like and two follistatin like domains 2)
- NPTX2 (neuronal pentraxin 2)
- KDELR3 (KDEL endoplasmic reticulum protein retention receptor 3)
- PTGES (prostaglandin E synthase)
- ARID5B (AT-rich interaction domain 5B)
- SIX6 (SIX homeobox 6)
- CRIP1 (cysteine rich protein 1)
- HTRA1 (HtrA serine peptidase 1)
- BICD1 (BICD cargo adaptor 1)
- KCTD12 (potassium channel tetramerization domain containing 12)
- ANKRD1 (ankyrin repeat domain 1)
- PTMA (prothymosin alpha)
- FRMD6 (FERM domain containing 6)
- TRIM2 (tripartite motif containing 2)
- INSIG1 (insulin induced gene 1)
- CDKN2B (cyclin dependent kinase inhibitor 2B)
- GNG4 (G protein subunit gamma 4)
- PBK (PDZ binding kinase)
- TNFRSF8 (TNF receptor superfamily member 8)
- HEY1 (hes related family bHLH transcription factor with YRPW motif 1)
- TM4SF1 (transmembrane 4 L six family member 1)
- EGR1 (early growth response 1)
- ERBB3 (erb-b2 receptor tyrosine kinase 3)
- EFEMP1 (EGF-like fibulin extracellular matrix protein 1)
- RHBDL3 (rhomboid like 3)
- FNDC1 (fibronectin type III domain containing 1)
- MXD4 (MAX dimerization protein 4)
- FGD3 (FYVE, RhoGEF and PH domain containing 3)
- PPIC (peptidylprolyl isomerase C)
- ACE2 (angiotensin converting enzyme 2)
- SPATA18 (spermatogenesis associated 18)
- MYL4 (myosin light chain 4)
- CA14 (carbonic anhydrase 14)
- LUM (lumican)
- NTS (neurotensin)
- ISL1 (ISL LIM homeobox 1)
- CAV2 (caveolin 2)
- NUP210 (nucleoporin 210)

Study: PMID:21343339
